Kinase: NLK (nemo like kinase)
Species: Homo sapiens
Database: KEA3, PhosD.All library
Content: substrates predicted by PhosD

Predicted substrates (82):
- PTPRS (protein tyrosine phosphatase receptor type S)
- NXPE4 (neurexophilin and PC-esterase domain family member 4)
- IRF2 (interferon regulatory factor 2)
- RUNX3 (RUNX family transcription factor 3)
- ATF7IP (activating transcription factor 7 interacting protein)
- AURKA (aurora kinase A)
- HLCS (holocarboxylase synthetase)
- DYRK1A (dual specificity tyrosine phosphorylation regulated kinase 1A)
- IRF3 (interferon regulatory factor 3)
- MBD1 (methyl-CpG binding domain protein 1)
- PASK (PAS domain containing serine/threonine kinase)
- CDK1 (cyclin dependent kinase 1)
- STAT5A (signal transducer and activator of transcription 5A)
- HIPK2 (homeodomain interacting protein kinase 2)
- CDK4 (cyclin dependent kinase 4)
- MAPK9 (mitogen-activated protein kinase 9)
- FOXG1 (forkhead box G1)
- AKT2 (AKT serine/threonine kinase 2)
- RAF1 (Raf-1 proto-oncogene, serine/threonine kinase)
- MAP3K3 (mitogen-activated protein kinase kinase kinase 3)
- CUL1 (cullin 1)
- SUV39H1 (SUV39H1 histone lysine methyltransferase)
- EGFR (epidermal growth factor receptor)
- SMN1 (survival of motor neuron 1, telomeric)
- FHL2 (four and a half LIM domains 2)
- MAPK8 (mitogen-activated protein kinase 8)
- PRKACB (protein kinase cAMP-activated catalytic subunit beta)
- AKAP1 (A-kinase anchoring protein 1)
- STK11 (serine/threonine kinase 11)
- TRIB3 (tribbles pseudokinase 3)
- CDK16 (cyclin dependent kinase 16)
- CSK (C-terminal Src kinase)
- UBTF (upstream binding transcription factor)
- PSMD11 (proteasome 26S subunit, non-ATPase 11)
- STK4 (serine/threonine kinase 4)
- TCF7L2 (transcription factor 7 like 2)
- FOXO4 (forkhead box O4)
- KDM1A (lysine demethylase 1A)
- LEF1 (lymphoid enhancer binding factor 1)
- TP53 (tumor protein p53)
- LIMS1 (LIM zinc finger domain containing 1)
- EHMT2 (euchromatic histone lysine methyltransferase 2)
- CAMKK2 (calcium/calmodulin dependent protein kinase kinase 2)
- EEF2K (eukaryotic elongation factor 2 kinase)
- IGF1R (insulin like growth factor 1 receptor)
- TP73 (tumor protein p73)
- ERG (ETS transcription factor ERG)
- GSK3A (glycogen synthase kinase 3 alpha)
- CUL3 (cullin 3)
- E2F1 (E2F transcription factor 1)
- STAT3 (signal transducer and activator of transcription 3)
- LIMK1 (LIM domain kinase 1)
- SIK1 (salt inducible kinase 1)
- ULK2 (unc-51 like autophagy activating kinase 2)
- SRC (SRC proto-oncogene, non-receptor tyrosine kinase)
- FOXO1 (forkhead box O1)
- IFNAR1 (interferon alpha and beta receptor subunit 1)
- PRKACG (protein kinase cAMP-activated catalytic subunit gamma)
- FHL1 (four and a half LIM domains 1)
- CUL5 (cullin 5)
- NLK (nemo like kinase)
- PDPK1 (3-phosphoinositide dependent protein kinase 1)
- RELA (RELA proto-oncogene, NF-kB subunit)
- GRK2 (G protein-coupled receptor kinase 2)
- TNIK (TRAF2 and NCK interacting kinase)
- AKT1 (AKT serine/threonine kinase 1)
- RUNX2 (RUNX family transcription factor 2)
- KCNJ12 (potassium inwardly rectifying channel subfamily J member 12)
- MAP3K7 (mitogen-activated protein kinase kinase kinase 7)
- LCK (LCK proto-oncogene, Src family tyrosine kinase)
- TFDP1 (transcription factor Dp-1)
- MAP4K5 (mitogen-activated protein kinase kinase kinase kinase 5)
- DYRK1B (dual specificity tyrosine phosphorylation regulated kinase 1B)
- LRRK2 (leucine rich repeat kinase 2)
- EHMT1 (euchromatic histone lysine methyltransferase 1)
- MAPK14 (mitogen-activated protein kinase 14)
- FOXO3 (forkhead box O3)
- NFKB1 (nuclear factor kappa B subunit 1)
- KMT5A (lysine methyltransferase 5A)
- SETDB1 (SET domain bifurcated histone lysine methyltransferase 1)
- GSK3B (glycogen synthase kinase 3 beta)
- BRAF (B-Raf proto-oncogene, serine/threonine kinase)
